Organism: Homo sapiens
Source: miEAA, NPInter mature

microRNAs (2):
- hsa-miR-758-3p
- hsa-miR-219a-5p

microRNA set: NONHSAG045297
